Organism: Homo sapiens
Source: ChEA3, ENCODE ChIP-seq library
Content: genes bound by the factor in one ENCODE ChIP-seq experiment

Putative targets (938):
PSMD2 SLC25A11 ETFA NPRL3 SNAR-C4 PIH1D1 SCNM1 CT45A5 NOTCH2NLA FSIP1 ARFIP2 SF1 HSPH1 CENPC ADARB1 NUDT2 MAU2 TCP10L3 RPS15A LIN7C ANKRD13C-DT RIBC1 ZFP30 HSBP1 YY1
H2BC4 TBC1D3G ZBTB1 POLE ITGB1BP1 CTAGE15 MBD3L4 CTAGE6 TBC1D3P2 ZNF286B UBE3C IFT80 RPS28 SH3GL1 TMEM183A GTF2H2C_2 DDX11L10 IFT46 H2BC20P LINC00520 SNORD2 NKTR H3C14 GTF2IRD2B MRPL12
PIGW SLC15A4 ERICH6 SNX5 AGBL3 RPGRIP1L NUDT19 NDUFA7 PA2G4 NDUFA11 SPTBN4 PPP1R42 ZNF346 ANKRD36B CYC1 EP400P1 TBC1D5 SREK1 ADNP2 DRG1 SEC63 ERGIC2 HSPA4 GTF2H2 CLPTM1
TMEM191C TBC1D3C POLR2J ZFP91 OR4F16 NDUFB10 INTS13 BMS1P1 SNORD24 RALBP1 NUP37 MAGEA2 STRIP1 TTC14 MTRNR2L8 BOLA2 PRAMEF11 REV3L SLX1A-SULT1A3 PBLD RPS19 RPL12 ZBED11 PPP4R3B IFITM3
H2BC8 NPM1 MOB1A WDR77 WASH2P H4C9 ZNG1B CT45A3 OR4F29 RICTOR CIAO2B WRNIP1 PRAMEF4 TAS1R1 NCAPG ZNF559-ZNF177 RUMY4 AKR7A2 MIR3143 NEFH MTRF1L RUMY1 ZNF414 MIR4509-3 RAD23A
HELQ SLX1B ELOA3P UPF3A ZNF451 GMPPA ATP5PB RAB1B DIDO1 RPS2 FAM138F MICOS10 EMD SNORD18A TIPIN CHMP1A DRC4 RNPC3 SEPTIN7P9 RFC3 ATF6B MIR647 TAF1D XPC TMEM11
SPAG16 H2BC14 BZW1 HERC1 COX7B FKBPL MIR142 TEX9 RC3H2 RPL10A DCLRE1B BANP GRK4 H2AC6 PTRH2 PXMP2 OR4F3 ZNF341 GOLGA6A H2BC21 ZNF317 CDK11A INTS4P2 POLR2J4 CCNG1
ACADSB UBE2N ICMT ATF4 RIMBP3 STAG3L1 NSUN3 ATG4A CIP2A SEC22C HASPIN MFSD8 RBM39 SHPRH ATP5F1C SSBP2 RNU4ATAC CD2AP PAXBP1 THADA USP39 VMAC ZW10 PTPN4 UPF3B
FAM86EP DARS1 FTO POM121 UBE2D2 PHF5A DNM1P41 TMEM88 ZNF512B POLR2L METTL2B COQ2 HIGD2A VANGL2 NMRAL1 ARPC4-TTLL3 SEC62 KIF24 QRICH1 ANKRD30BL DCAF16 SNAR-B2 H2BC12 HDAC10 CIAO1
SPDYE5 CASTOR2 GPR19 NRBF2 PIGN WASHC4 ZDHHC5 DDX11L9 SLC66A1 GTF2H2C AHSA1 FUNDC2 NOTCH2 H3C2 PHB1 SUV39H1 SNAR-F TTC28 TMEM79 MUTYH SNAPC2 AKAP1 RIMBP3C ZNF420 SNORD35B
GORASP2 MIR3180-4 RPS9 RPS15 RNF167 FAM86B1 H3C10 REXO1L1P ATF6 H4C12 BCAS3 INO80 EFHC1 SLC12A2 UPK3BL1 FAM27B FAM138D ASF1B BLVRB TASOR2 FAM182B NBPF9 LPXN NPIPB3 CES2
UBR3 PPP1R2 NCOA4 LRSAM1 SPA17 RNF123 PLD2 MIR663B CEP350 NANS MIR4485 LIN37 ATF2 DSE GPBP1 MIR1914 THAP1 PPM1G FAM66D AQP7P1 PSPH TEKT4P2 CHMP6 RAD9B TRAF3IP2-AS1
SMC4 SERBP1 AKAP11 H2BC11 LINC01138 CNTROB TBC1D3H PFKFB2 LSM3 PMS2P5 AURKAIP1 ZNF345 RCC1 DFFA GOLM2 MTRNR2L2 SNORA64 ASPH NFYC MIR1973 ARPC4 GYPE ARHGEF5 BCRP3 DHX37
POM121L1P GLIDR AFAP1-AS1 TOE1 SSR4 VDAC3 FGFR1OP2 SNAR-G1 SMC5 ZNF219 MIR3180-5 KAZALD1 H2BC15 USP53 H2BP1 CCT5 ETV5 PRAMEF15 SNORD58A CHFR RBM26 H4C14 CGB5 CACYBP MTRNR2L1
JOSD2 SNRPC NCAPG2 RPL23A SMG7-AS1 PMS2P2 THAP2 H2AC19 POU4F1 H2AC12 PMF1 HERPUD2 ANKRD20A4P SETDB2 ANKRD36 CTAGE9 CUL5 RPS3A RPS11 MAPK14 SNORA3A PMF1-BGLAP MAGOHB FMR1NB TIMM23
RPS6 PSMD5 TMEM127 SSBP4 GUSBP2 SCRIB SMARCAD1 HERC2P2 NOP14 PIK3R2 PDS5A ZBTB25 ZNF850 WDR44 GGA3 TADA3 TAB3 RPPH1 SLU7 ETF1 DCAF6 CDC5L LINC00115 GUSBP9 BTBD10
MAGEA12 H2BC17 SNRPG FAM135A MTRNR2L3 FUS MPC2 TRAPPC2 CNP GYPB NFATC3 POM121L10P DGUOK DENR ZZZ3 ZNF286A DDX11L2 WASH7P ZCCHC14 ANKRD13C CCNT1 SUPT16H ASH2L IDH3G ATP1A1-AS1
CGB1 WASH3P SNORA70 TMEM107 MED22 PDRG1 GOLGA6L10 SNHG9 KIAA1191 CENPB SAP18 H4C11 TMCO1 BCL7C PKD1 CSDE1 DNAJC27-AS1 KIN RNF151 RIC8B TP53 SUGT1 MIR4509-2 EIF4A3 SMARCA5
SPG21 TBC1D3 MAGEA3 TROAP NFYB TARDBP BPIFB3 SMC1A PTGR2 WDR27 ZWILCH ZNF614 MIR3675 TTC23 MIR663A GTF2IRD2 SMG5 STAG3L2 HNRNPH3 ZMYM3 CGB8 ELANE ACO2 EIF4A2 DBR1
CLPX CYB561D1 MBD3L3 MIR3180-2 UBALD1 SLC25A28 WASH5P CDK12 COASY MAGEA6 LARP1B NUCLEOLIN SUPT5H RAPGEF6 DZIP3 POLR2J3 CCT6A PARP2 YBEY CAND1 H2AC14 ZNF596 SMN2 FAM27C SLC35B4
MIR3944 TP53TG3B GPATCH3 ASXL1 POLR2J2 EHD1 DUX4L4 MRPL57 RPL4 SNORD1C SNORA78 TRAPPC1 SCAMP5 TIMM10B VPS29 ZKSCAN2 DMXL1 POLR2E PRDX4 MRPS7 H2AC15 RRAGA MIR3180-3 CHURC1 TLK2
RMI1 IMP3 SRCAP TSPOAP1 ZNF236 PHF12 SNAR-C5 NEAT1 SNORD16 MIR3648-1 TMEM209 H2AC17 TMEM41B FAM138A TRIM24 CETN3 TGFBR3 CITED2 STYXL1 MIR3190 MYO19 INTS4P1 MIR933 DNTTIP2 DBF4B
H2AC18 RPL27A CCDC144A IREB2 CDC20 ABCC10 MIR4509-1 ERCC6L2-AS1 MDH1B KLHL8 POM121C MAPKAPK5 RPL7A GOLGA6L5P HBQ1 GGTLC1 CHURC1-FNTB NBPF14 GLCE PYCARD IKZF5 RBM26-AS1 REXO1L2P RAB33B ZNG1E
POLDIP3 UBE2Q2P2 RPP38 HELLS STXBP4 H2BC5 FAM153CP ZBTB42 MTHFD1 THAP7 DDX20 SDHAP1 HDAC6 MIR3180-1 SNAR-C3 TMEM191B TCF3 SLX1B-SULT1A4 NFAT5 ATP5MC1 CAMK2G MAFF DDHD2 RAMAC NBPF15
MALAT1 FAM138B SMNDC1 MRPS18C DCTN2 WASHC1 OR51B5 OR4F21 H2AC8 MORC1 ZNF500 H2AC11 ZYG11A RBAK TBC1D3F HERC2P3 SPDYE1 PI4KAP1 ARHGEF35 H2AC4 NUCKS1 SLX1A ZNF195 CCNJ SNAR-C2
ZFP91-CNTF SKA3 SNORD58B ADSS2 TAOK1 ABHD11 SLC13A3 FAM138E MAK16 ANKRD18B RPS7 EP400 SNHG3 CNPY2 NAA35 PRAMEF9 ZNF790 ZNF566 PRDX1 TERC SIRT5 STAG3L3 FASTKD2 GGT5 ENOSF1
PSMD10 ARHGAP4 ESF1 KPNA2 ERH TXNL1 CAMK2D FRG1BP FADD MTFR1L MED17 GRB2 SPDL1 DUSP5P1 GGNBP2 GOLGA6C NOL9 CIAPIN1 PTGES3 FAM86B2 TMEM183BP DUSP13B PDE12 TBC1D3B POLR1C
MIR762 LYRM7 ATF7 DDX11 CCDC144BP MRPS25 POM121L9P PFN1P2 YOD1 INTS9 CTAGE4 LRRC28 H3C15 CARMIL1 PHF8 MIR3678 MST1 ZNF582 SDHAP2 PACS2 AHCTF1 MAP3K7 EXOC8 ZNG1C TTC32
ANAPC4 LINC00240 ZNG1A ZNF717 FAM138C RAB34 LAMP1 MDH2 MBD3L2 UHRF2 CCDC85B YIPF3 MAD1L1 ECHS1 MST1P2 MIR802 POMZP3 TGOLN2 LINC00273 CDK11B BDNF-AS CCT8 LTV1 EGR1 MIR4737
GOLGA6L9 HIC2 ERLIN2 MCM3AP TP53TG3C WDR73 NBPF11 ZNG1F INKA2 PPCDC CREBZF EIF5 METTL16 OFD1 GDI2 SRP19 MIR4523 CYB5D1 CHAF1A TBC1D3P1-DHX40P1 SLC35E2B FOXK2 GRWD1 H1-2 SUGP1
PARG POP7 CUL3 CT45A6 HMOX2 TMED2 MTMR8 WDR6 RFC5 MED1 NANP LINC00891 CAB39L TIMM17A CHUK POM121L4P TSPYL1 GTF2H2B TMEM191A ADNP ANXA8L1 PTPMT1 TSPYL6 RIMBP3B GGTLC2
ZNF136 PAIP1 RPL26 LSM14A GGA1 SNAR-C1 OTOAP1 SAMD8 SMN1 COX11 SYP MIR3191 PTPN1 MAP10 RPL17 FAM76A USP9X RHOU RNU11 CPSF3 ANKFY1 NOL11 H2AC21 MTRNR2L6 SLC25A4
ZBTB2 ASNSD1 ALDH16A1 RBM4B SNORD36B H4C15 TMEM18 SBDS SVIP PKD1P1 STAT3 SMG7 NKRF SNAR-D SRGAP2B CGB3 SSR4P1 USP47 SRSF10 CCNC AP4B1 DDX3X G6PD MIR4734 HNRNPA0
TSPYL4 MIR4647 TLE3 H2AC20 RUMY2 SSR1 TFRC CHIC2 PKIG FNTA PNPLA2 PUF60 RBM15 TRIM37 LYSMD1 SRRT ATAD3A ATPSCKMT TYW1 ADAT1 MARCHF7 RBPJ RPL23AP53 THAP7-AS1 SNORA10
SNRNP70 HMBOX1 MRPS14 BCLAF1 COQ9 KAT6A MIR4470 ARF3 PI4KAP2 RMND5A PURA TAB2 SNAR-B1 PDPR ABI1 MIR3912 DHFR2 MIR659 GYPA BOLA2B MIR1538 GUSBP3 MBD3L5 MTRNR2L10 NPTN
HERC2 MAP2K2 DNAJA3 PCMTD1 EXOSC10 RSL24D1 H2BC18 GP1BB WDR74 GGH RNF103-CHMP3 FUBP1 TRA2A VRK1 ACCS ANXA7 SNORD42B NKAP DNAJC27 DDX11L1 TP53TG3 H2AC13 CHEK2P2 RRN3P3 CSAG1
VMP1 CT45A2 GOLGA6D NOP16 NT5DC2 SEPTIN7 STK38L CTNNA1 H3C13 LYL1 KBTBD6 SLC12A2-DT AGL HNRNPK H1-4 TUBGCP5 SPDYE6 RELCH RNU12 SLC39A9 ZFC3H1 COPB2 NBPF10 MBTPS1 HIBCH
H2BC13 NAA38 AGA ZNF559 MICU2 MMS22L SPDYE2 EDEM3 POM121L8P FRG1 EIF3L MIR21 PPP1R12A

Experiment (factor, cell type, genome): ZBTB33 K562 HG19
